# progesterone secretion

Organism: Gallus gallus
Source: Gene Ontology annotations
Aspect: biological process
Evidence codes: IEA electronic annotation; IEP expression pattern; ISO sequence orthology; ISS sequence or structural similarity

The regulated release of progesterone, a steroid hormone, by the corpus luteum of the ovary and by the placenta.

Genes annotated directly (3):
- FZD4 (frizzled class receptor 4): involved in, ISO PMID:11044615
- INHBA (inhibin beta A subunit): involved in, IEA; ISS
- TGFB1 (transforming growth factor beta 1): involved in, IEP PMID:15269104

Identifier: GO:0042701
Parent terms: is a cellular process involved in reproduction in multicellular organism; is a ovulation cycle process; is a steroid hormone secretion; part of luteinization
